Organism: Danio rerio
Source: Gene Ontology annotations
Aspect: biological process
Evidence codes: IBA biological aspect of ancestor

Genes annotated directly (2):
- pkp2 (plakophilin 2): involved in, IBA
- eppk1 (epiplakin 1): involved in, IBA

Further genes annotated to more specific terms (4):
neff2, nefla, nefma, nefmb

GO term: intermediate filament bundle assembly
The formation of the bundles of intermediate filaments. Intermediate filament-associated proteins (IFAPs) cross-link intermediate filaments with one another, forming a bundle or a network, and with other cell structures, including the plasma membrane. The organization of intermediate filaments and their supportive function in various cells types depends in large part on their linkage to other cell structures via IFAPs.
Identifier: GO:0045110
Parent terms: is a cellular component assembly; is a intermediate filament organization
Child terms with annotated genes: neurofilament bundle assembly (4)
